Organism: Homo sapiens
Source: CellMarker 2.0
Tissue: Skin
Condition: Esophageal Squamous Cell Carcinoma

Marker genes (1):
- SOX2 (SRY-box transcription factor 2): review (PMID 34880227)

Cell type: Esophageal squamous cell, Skin, Esophageal Squamous Cell Carcinoma
Papers: A predominant enhancer co-amplified with the SOX3 oncogene is necessary and sufficient for its expression in squamous cancer. Nature communications 2021 (PMID 34880227)
